# non-canonical NF-kappaB signal transduction

Organism: Danio rerio
Source: ZFIN single-gene phenotypes, by affected structure or process
Aspect: biological process

An intracellular signaling cassette characterized by the NIK-dependent processing and activation of NF-kappaB. Begins with activation of the NF-kappaB-inducing kinase (NIK), which in turn phosphorylates and activates IkappaB kinase alpha (IKKalpha). IKKalpha phosphorylates the NF-kappa B2 protein (p100) leading to p100 processing and release of an active NF-kappaB (p52). The non-canonical NF-kappaB signaling pathway is generally activated by ligands of the TNF receptor superfamily, including lymphotoxin beta (LTB), CD40, OX40, RANK, TWEAK and B cell-activating factor (BAFF).

Genes whose perturbation gives this phenotype (1):
- tnfaip3 (tumor necrosis factor, alpha-induced protein 3): (increased occurrence) tnfaip3<dgi4/dgi4>; gi5Tg ZDB-PUB-201120-49; (increased occurrence) tnfaip3<dgi4/+>; gi5Tg ZDB-PUB-201120-49

Identifier: GO:0038061
Synonyms: NIK-IKK kinase cascade; NIK-IKK signaling pathway; NIK-IKK-alpha cascade; NIK/NF-kappaB cascade; NIK/NF-kappaB signal transduction; NIK/NF-kappaB signaling
Parent terms: is a intracellular signaling cassette
